# blood coagulation disease

Organism: Homo sapiens
Source: Harmonizome dataset DISEASES Text-mining Gene-Disease Association Evidence Scores
Set type: disease
Association: gene-disease associations from automated text-mining of biomedical literature
Measurement: association by text-mining

Genes (1004):
VWF, F2, SERPINC1, F5, F8, F3, ADAMTS13, F9, PROS1, THPO, PF4, ITGA2B, MPL, F7, JAK2, ITGB3, THBD, GP9, MTHFR, PLG, POU2F3, IL11, SERPINF2, ZNF85, APOH,
SELP, CD34, TFPI, MYH9, WAS, PPBP, IL3, COX5A, GP1BA, PLAT, CSF3, F12, SERPIND1, ALB, GOT1, SERPINE1, GOT2, IL6, CRP, PIGA, CSF2, F10, ALPG, ALPP, ALPL,
CD4, IFNA1, PROC, ITGA2, F13A1, CD46, HP, CDAN1, HPR, FCGR2A, NAAA, RUNX1, CD79A, GBA1, NFE2, TOP1, CD177, ST8SIA2, CPB2, IFNA2, CFH, TET2, PROCR, ABO, FN1,
TNF, ANKRD26, IL2, CABIN1, SSB, RARS1, F2R, FDPS, CD33, CD19, FTL, FTH1, HPSE2, CD36, F13B, ZFPM1, STX2, CD63, BCR, ASXL1, NONO, NBEAL2, GP6, MTOR, CALR,
GP1BB, NCAM1, MASTL, ASRGL1, SEBOX, JAK1, CD5, AGO2, SERPINA5, CD55, IL1B, TRIM37, MGP, F11, ANXA5, IL31RA, SCARB2, RHD, THBS1, TAF1, SCARB1, CD40LG, MPO, BGLAP, MMRN1,
CD7, CD109, VEGFA, PCLAF, DLL1, HLA-C, SELE, EPO, PTER, C4BPB, PIK3C2A, HPS1, ZNF77, SLC5A8, C5AR1, PLAU, ELANE, AFP, FBL, KNG1, HRG, ABL1, VKORC1, RHCE, CD52,
MAFG, ITGAM, GGT1, CD9, GGCX, RARA, HLA-DPA1, KLK3, STX1A, FBLL1, ACP3, CD59, ICAM1, C3, FCGRT, TREML1, BCL2L1, FLT3, PDGFRA, CD38, PDGFRB, UBR1, TYMS, PLCG2, FIP1L1,
ACE, CYGB, FOXG1, KRIT1, SERPINA10, ERBB2, GFI1B, MB, HADHA, MAEA, B2M, RASGRP2, EPOR, VCAM1, RBM8A, JPT1, FGB, TYK2, HBA2, IL2RA, ITPA, HBA1, RASA3, SZRD1, AP3B1,
SYK, GRB2, KLKB1, ACKR5, SH2B3, CFHR1, LYZ, RNF25, PPIC, HDAC9, TF, MYL9, TGFB1, HLA-A, PIDD1, FERMT3, GATA1, GATA2, DGKE, AVP, MLX, C5, CHIT1, IDH1, PLEK,
KITLG, NALF2, PGF, PTH, ITGAD, EGFR, CDSN, FCGR1A, TSR1, FLT1, DNAJA1, SRC, GP5, IDH2, PF4V1, DDX42, LCK, FCGR2B, CXCL8, DHFR, BLOC1S6, CD47, CD22, GART, EZH2,
SERPINA1, MMP25, CDA, IL1RN, HABP2, RABGGTA, ITSN2, CFI, IL1A, CD68, MYSM1, PRF1, RPS14, DPYD, ANXA2, ETV6, TP53, KRAS, STAT3, PSMG3, IL10, HRAS, MAFK, SERPINB1, CYCS,
IRF6, IFNB1, FUT4, FGFR1, IVL, TNFSF13B, RAB27B, PTGIR, TBXAS1, POMC, RAB27A, ENPEP, MAP6, HLA-DRB1, LIN7A, UNC13D, RNF112, NBPF10, CFB, HMGB1, IL6R, GZMB, UGT1A1, DDRGK1, B3GAT1,
ACHE, CLEC1B, S100A10, ENO3, CXCL12, SELPLG, LPO, CP, TNFRSF1B, HPS4, MAF, JAM3, FOXP3, IGLV2-8, EMC3, TBXA2R, CFHR3, FCGR3A, UROS, AZU1, KANK1, AKT1, TIA1, MAFF, BCHE,
TBX21, ITGAL, FLNA, CD40, CLTB, KCNAB2, PYM1, FGF2, C4BPA, GUSB, CABP5, TUBB1, CBLIF, HOXA11, MRPL37, GGT2P, LRSAM1, LGALS13, NFRKB, TALDO1, CXCL1, SNN, IGF1R, VNN1, TFRC,
UGT1A6, TSR2, INSC, SPARC, MPI, GAS6, OR4F29, NDUFS4, PHF12, SIX3, DNMT3B, SOCS3, SERPINB2, FURIN, TSPO, KRT83, IL21, STAC, ACTN1, RAI14, BTK, IFNL3, NRAS, PATE1, SPN,
RHOD, INS, CBL, SF3B1, PLA2G1B, PTK2, NOS3, TYMP, SRRD, ELN, LAMP1, G6PD, U2AF1, HPS3, SLC28A1, ESAM, ETS1, MGMT, FEN1, CD1C, SELL, CAT, CR1, IGLV2-14, SST,
SOCS2, CLEC4M, SERINC5, MCFD2, GARRE1, SPSB4, TLR4, CALM1, LDHC, CD163, CASP3, BCL2L11, MPHOSPH6, MPP1, PALS2, HLA-DRB3, SETD2, SUZ12, GLYATL1, CDR1, ACOT12, ERVW-1, MCAM, SUGCT, FRG1BP,
SMIM3, SERPINA4, FKBP4, PTPN11, TIMD4, CDC42, FXYD5, ZNF165, CSN1S1, TMPRSS13, CD209, CALM3, CALM2, VAV1, PPP1R16B, SBDS, PGM1, PTGS1, CMPK2, BAX, AR, IGLV9-49, SIRPA, STIM1, DBP,
GATA3, REN, TPRG1L, ALK, IFNG, ARSL, CBS, SRSF2, MAMDC4, HAMP, IGHV5-51, SORD, SEPTIN1, CFHR5, FGG, CXCR4, ACBD5, MMP8, C4A, IFNL1, NPRL3, GSPT1, TLR2, BCL2, NF1,
WDR43, MPP7, NDUFS7, FBXL20, ITGAE, HBE1, ITGB2, LDHA, BOC, GYPE, THYN1, FGF4, PAPPA2, SSBP2, SLC25A10, IGHV3-30, OR10K2, JUN, STOX1, TCF3, CENPV, CSF3R, GSTA1, PRTN3, VASP,
TPMT, PSMG4, EVPL, EHD4, CAMP, IGF1, KCNJ3, ADA, IFNA21, RASGRP1, ESR1, ZNF778, PLK1, ITGB3BP, SHB, WEE1, HSPG2, FGA, ANO6, MRI1, CAMLG, BHLHE22, UBA52, CEACAM8, VPS33B,
LYST, MED29, FUCA2, CTPS1, RAP1B, ITIH4, ADAM2, GPX2, PAFAH1B2, PDCD10, NBPF8, SUMF1, CMC1, ARHGAP32, CHRNB1, DERL1, SRY, FUCA1, EZH1, SERP1, SOX30, CHRND, JAK3, CCM2, RCSD1,
GARS1, DNMT3A, SMTN, ST14, AK2, SHC3, GPX8, ERCC6L, CHRNE, DHX40, PTPN6, SDCBP, POFUT2, ADAMTS1, BLOC1S5, NABP1, CYS1, PGK1, GJA5, SRI, IFNA17, PRKACG, RAP1A, CHAD, ZMAT3,
UGCG, ASGR1, PFN2, NCK1, CLEC3A, ADAMTS10, CLEC2B, C1GALT1, UPF2, TNFRSF6B, ZMYM2, APCS, ABCB1, ACOT13, TGFA, NPTN, ACP7, ANOS1, HPS6, INTS9, CFP, VIM, ODC1, CKM, UPF3A,
ONECUT2, AASDHPPT, HUNK, NHERF1, PBK, BLOC1S3, CYP3A4, CLEC10A, SMG6, LCP2, SAR1A, RAP2B, NECTIN1, IGHJ4, RAB1B, IKZF3, SAG, POLK, ARF3, MRTFA, CHRNA1, RNPS1, FPR1, GJA4, HPS5,
MIB1, OS9, GNGT2, SNAPIN, EHD3, GTPBP6, STAB2, ABCG2, RD3, ENGASE, YIPF7, NLE1, PPIG, ABCG8, TIAL1, RAB38, ABCG5, NOL4L, IL18, COX6A1, APOLD1, KAT2B, TIMP1, PEAR1, TUB,
CDK13, WIPF2, PAGE5, AMBP, SMUG1, GAB2, HSPA5, P2RX1, KRT31, CCDC110, REEP5, H2BC6, H2BC8, H2BC10, LORICRIN, PITX1, LGALS12, MMACHC, ADAMTS20, ADAMTSL4, MSH3, LDB2, STXBP5, SHOX, ANO2,
RAB22A, MFGE8, GGA2, ADAM12, JTB, PMCH, ACTA1, ARHGEF1, IKZF1, TNNT2, HADH, FH, MRPL12, CYB5A, ACVR2A, IRF4, GRIN2A, ATP2B4, SEPTIN5, IGHA1, CDKN2A, TXNL1, IGKV3-20, STAT1, DNAJC16,
CDR2, TUBA4A, QRSL1, TRIP10, TCN1, TCIRG1, HLA-E, CXCL5, HLA-G, DFFB, LMAN1, SLC19A2, ICAM4, HTR3A, SAA1, FCGR3B, ITGB8, TGFBI, MYH10, RBM25, PGRMC1, SIGLEC10, ITGB6, COL18A1, HNF1A,
ITGB7, ERCC1, NDE1, PAPPA, MKI67, SDC1, HSP90AA1, HPD, SLC7A4, LIN9, GOLPH3, CTHRC1, SLC71A1, ACTB, FEV, DNAJC6, APEH, SFTPD, ONECUT1, ITGA4, RUBCNL, CARD6, ACTG1, HADHB, WT1,
IMPA1, HLF, LGALS8, INHA, ADAMTSL2, CSRP2, FGL2, AHSP, WWTR1, NAGPA, CTNNA3, FOXM1, ENOSF1, HSH2D, EPHX1, ADAMTS17, FBXW2, TLN1, HAND1, GPI, PARVA, SRRM1, KLRC2, CTNNA1, UMOD,
SP100, BLTP1, IGHV4-39, ITGB1, DEFA4, MLLT3, ITGB4, ZC3H13, EDN1, GABRD, RBMS2, RAET1E, HTR1A, NFIB, PNMA1, LHB, CGB7, NFIC, CGB5, HSD17B12, CORIN, NFIX, MIR190A, SLC14A1, EDEM2,
SUOX, APLN, VIL1, XG, GLS, TGFB3, CMIP, SRSF1, SLC14A2, ACADVL, CGB3, CDKN1C, CGB8, CPT2, RABEP1, PMM2, LAMP3, PML, DYNLRB1, ACADS, CA2, LILRB2, HSD11B2, FKBP9, FKBP7,
ICAM3, BACE2, CANX, FKBP3, CEMP1, GBP2, KIF3B, LY75, GPT, MASP1, TNFSF18, GLRA2, RPGRIP1L, OR6B1, FKBP6, PROS2P, CTSA, KCNK2, NT5C1A, S1PR3, PIGF, MIR145, B4GALNT2, MON2, LEMD3,
RPL21, ABCG4, TMX1, GAS2, NLRP5, GSTP1, ERAP1, TENM4, WRAP73, BBS1, DSG4, LTA4H, SH3BP5, IDS, STX1B, P2RY12, PRDX6, HSPA1B, PAWR, GCNT2, GPS2, TREM1, MPLKIP, PPP6R2, ITGB5,
JARID2, PLCD1, SCNN1G, FGR, IRF7, TP63, CTSH, DKK3, CAPRIN2, TPT1, HAUS3, RNF19B, ADAMTS4, CD164, SERPINE2, CD8B, SRRM2, TRIM21, CSF1R, SEC23B, GIT2, KLRC1, CCNF, DIAPH2, FKBP2,
DAAM1, IGHV3-9, EHD2, GLB1, GLS2, HOXB9, SPSB1, SESN2, BMP10, ZCCHC7, NAGLU, ATP2A3, CYP4V2, HES5, TIE1, ZNF185, BRI3, NFKBIE, NCAM2, CLU, TAGAP, CDC27, FLI1, CLASP2, AADACL3,
S1PR4, DKC1, CHRM4, RGS18, RABGAP1L, HSPA4, CPA6, FCRL4, CCL18, GRHL1, SLC17A5, HAGH, MARCKS, PLGLB1, PAX5, HOXB1, SLC43A2, LECT2, IGH, CRKL, HLA-DOB, PLAUR, GNB3, KAT8, BAP1,
ORAI1, SETBP1, FMN2, ANGPT1, ACSL1, ALG12, MNX1, SEMG1, CBFB, MYH2, TAF12, ADO, OPLAH, PSMA7, ETHE1, TTR, AK6, ARID4B, MCM8, APPL1, MMP9, CDH5, CHRM3, DUSP14, HPN,
RBM15, SEPTIN8, SCUBE2, VIPAS39, RETREG1, SERPING1, GSTA3, IGLV7-43, HAT1, F11R, OSTM1, GSTA2, AIF1, ANGPT2, GSTA4, EIF4A3, PLXNC1, ICAM2, LBP, USF2, FBN1, EGR1, DLK1, FKBP10, XBP1,
DSG1, SNRPN, CXCR3, BCL6
